gip-1
Caenorhabditis elegans, WormEnrichr library PPI Hubs BioGRID 2018

Set type: interaction partners of the named gene

Genes (23):
- rpl-6 (Large ribosomal subunit protein eL6)
- abu-1 (Activated in Blocked Unfolded protein response)
- F52C6.3 (Ubiquitin-like domain-containing protein)
- acds-10 (Acyl-CoA dehydrogenase family member 11)
- etfb-1 (Electron transfer flavoprotein subunit beta)
- Y69H2.3 (Follistatin-like domain-containing protein;TIL domain-containing protein)
- frg-1 (Protein FRG1 homolog)
- abu-15 (Activated in Blocked Unfolded protein response)
- pal-1 (Homeobox protein pal-1)
- rnf-1 (RING-type domain-containing protein)
- ftt-2 (14-3-3 domain-containing protein;14-3-3-like protein 2)
- rotr-1 (Nbl1_Borealin_N domain-containing protein)
- crim-1 (Cysteine-rich motor neuron 1 protein;Cysteine-rich motor neuron 1 protein-like)
- rps-27A (Ubiquitin-like protein 1)
- R06F6.8 (Guanine nucleotide exchange factor subunit R06F6.8)
- der-2 (Derlin-2)
- rpl-10a (Large ribosomal subunit protein uL1)
- dpy-17 (Cuticle collagen dpy-17)
- C14B9.3 (uncharacterized protein)
- abu-8 (Activated in Blocked Unfolded protein response)
- rpl-32 (60S ribosomal protein L32)
- fbxa-11 (F-box domain-containing protein)
- DH11.2 (F-box domain-containing protein)
